Organism: Xenopus tropicalis
Source: Gene Ontology annotations
Aspect: biological process
Further genes annotated only to more specific terms: 330
Evidence codes: IEA electronic annotation

Genes annotated directly (1):
- myh9 (myosin heavy chain 9): acts upstream of or within, IEA

GO term: actin filament-based process
Any cellular process that depends upon or alters the actin cytoskeleton, that part of the cytoskeleton comprising actin filaments and their associated proteins.
Identifier: GO:0030029
Parent terms: is a cellular process
Child terms with annotated genes: actin cytoskeleton organization (312); actin filament-based movement (23); actin filament severing (14)
